# 2-(3-amino-3-carboxypropyl)histidine synthase complex

Organism: Caenorhabditis elegans
Source: Gene Ontology annotations
Aspect: cellular component
Evidence codes: ISS sequence or structural similarity

A protein complex capable of catalysing the transfer of the 3-amino-3-carboxypropyl group from S-adenosyl-L-methionine (SAM) to the histidine residue of translation elongation factor 2 (EF2), which is the first step in the biosynthesis of diphthamide. The complex is a Dph2 homodimer in archaea and a Dph1-Dph2 heterodimer in eukaryotes.

Genes annotated directly (2):
- dph-1 (2-(3-amino-3-carboxypropyl)histidine synthase subunit 1): part of, ISS
- dph-2 (2-(3-amino-3-carboxypropyl)histidine synthase subunit 2): part of, ISS

Identifier: GO:0120513
Synonyms: Dph1-Dph2 complex
Parent terms: is a transferase complex
